API5
Homo sapiens, miEAA, NPInter mature

microRNAs (87):
hsa-miR-649 hsa-miR-622 hsa-miR-1279 hsa-miR-137-3p hsa-miR-380-3p hsa-miR-188-3p hsa-miR-3133 hsa-miR-23b-3p hsa-miR-4328 hsa-miR-135a-5p hsa-miR-590-3p hsa-miR-643 hsa-miR-223-3p hsa-miR-2355-5p hsa-miR-301a-3p hsa-miR-17-3p hsa-miR-619-3p hsa-miR-454-3p hsa-miR-4252 hsa-miR-519b-3p hsa-miR-7-2-3p hsa-miR-93-3p hsa-miR-586 hsa-miR-130b-3p hsa-miR-520d-3p
hsa-miR-3143 hsa-miR-543 hsa-miR-3120-3p hsa-miR-519a-3p hsa-miR-19a-3p hsa-miR-1238-3p hsa-miR-485-3p hsa-miR-656-3p hsa-miR-130a-3p hsa-miR-142-3p hsa-miR-448 hsa-miR-340-3p hsa-miR-493-3p hsa-miR-607 hsa-miR-381-3p hsa-miR-374b-3p hsa-miR-410-3p hsa-miR-561-3p hsa-miR-96-3p hsa-miR-1291 hsa-miR-16-1-3p hsa-miR-300 hsa-miR-581 hsa-miR-466 hsa-miR-19b-1-5p
hsa-miR-10b-3p hsa-miR-195-3p hsa-miR-589-3p hsa-miR-548n hsa-miR-1236-3p hsa-miR-1178-3p hsa-miR-487a-3p hsa-miR-541-3p hsa-miR-5590-3p hsa-miR-154-3p hsa-miR-606 hsa-miR-4274 hsa-miR-186-3p hsa-miR-143-3p hsa-miR-544a hsa-miR-19b-2-5p hsa-miR-576-3p hsa-miR-4295 hsa-miR-548b-3p hsa-miR-301b-3p hsa-miR-3163 hsa-miR-4280 hsa-miR-519c-3p hsa-miR-568 hsa-miR-548m
hsa-miR-297 hsa-miR-135b-3p hsa-miR-623 hsa-miR-1301-3p hsa-miR-23a-3p hsa-miR-659-3p hsa-miR-3160-3p hsa-miR-198 hsa-miR-524-3p hsa-miR-525-3p hsa-miR-892a hsa-miR-103a-2-5p
